r7 part of basomedial reticular formation
Mus musculus (genes given as human orthologs), Harmonizome dataset Allen Brain Atlas Adult Mouse Brain Tissue Gene Expression Profiles

Set type: tissue
Association: gene-tissue associations by differential expression of gene across tissues
Measurement: gene expression by in situ hybridization

High expression (936):
TMX2, OR51D1, NUP62, MAP1LC3B, NHLRC2, DNAJC5B, UBQLN3, OFD1, TMEM135, TLL2, HCRTR2, GTF3A, C8orf74, EXTL2, GGCT, KISS1, OR13A1, SNX22, ZNF639, MANEA, PDZK1, CRP, MRPL46, MOCS2, PAQR4,
MAP1LC3A, MAP2K7, FBXO33, GLRB, AURKA, CCNH, IFT22, IRF7, SLC35H1, ISCU, PARG, ASB14, MTOR, MBTPS2, HECW1, ARTN, ELOVL1, IKBKG, ANKRD28, NSUN6, PDSS2, POP7, ATP6V1B2, MTMR2, PAQR8,
INSR, PDCD6, ERVFRD-1, CATSPER2, SLIRP, PIP4P2, CPAP, DDX42, TASL, KCNK9, EIF4E2, KCNA1, OTX1, LOC100129924, HAPLN2, P4HTM, NIPA1, GPR37, ABHD17A, CCDC38, NEK9, DTD1, PFDN1, USP42, TCF19,
FIG4, APLP1, GPATCH2L, ZNF112, TEKT4, BICD1, CEBPA, ADIPOR2, CAPZA1, PSEN1, SLC36A1, LAMTOR3, SPON2, DSTN, SUDS3, EIF2AK1, SLC34A1, UBE3C, CREB1, TRAPPC3, RAB5A, NUDT12, AOC2, VSX2, AWAT1,
EMD, SRFBP1, RNF217, AICDA, SLC35A3, MRPL35, PLAAT5, RAG2, ANKRD55, OLIG3, ATP8A2, DMRT3, NME5, HSPD1, YARS1, TTC39B, SIGLEC8, ATP5MC3, FGGY, CYC1, PSMA7, THOC5, ART3, SMS, USP33,
MMAA, HEATR3, PADI1, COPA, APOBR, SENP5, USP49, FIZ1, SLC39A13, CASKIN1, SMAP2, SGSM3, PYGB, PPIP5K2, EMP2, NOP10, TBC1D15, HSPA9, GUCY1A2, MCOLN1, PDCL3, TWNK, ERMP1, LEPROTL1, CLDN22,
SLC25A5, MARCHF5, PDIK1L, EMILIN3, SHOX2, GORASP2, GUK1, CAPZA3, MSTO1, KLHL12, SCN8A, PPP1R3A, LY86, AGPAT3, FAM162A, KLHDC8A, CSTB, VAPB, DUSP13B, SEM1, BAP1, TRAPPC8, CCDC124, RTL8B, NDUFA2,
MAST4, PPM1A, PPIL1, RUVBL1, LRRC49, KPNA1, CHP1, PHF20, NPLOC4, PSMD14, TSSC4, EPPIN-WFDC6, AGTPBP1, ACAD8, GLS2, MOB4, ALG1, SLC35A4, NXPE3, WRNIP1, UBXN11, TUBA3E, DALRD3, POLH, ZSCAN29,
EPS15L1, GJB1, NRBP1, IFNGR1, CCDC154, APLP2, SOX6, PNPLA7, DPP9, NEDD1, UGCG, TTC1, PAM16, PLK1, EIF5, MAPK6, COA4, PLAA, BICD2, NRG3, ABCC2, ACSM5, OTOS, UFC1, CCNE1,
SFN, SPAST, GRSF1, ATMIN, PNP, SQSTM1, RRAS, FBXO28, NUS1, UTP3, THTPA, PLP1, SYN3, DYNLT3, COA3, MOB3B, FXR1, KCNJ8, ANTKMT, VSNL1, SCN1A, SEPTIN4, PSME3IP1, ISG20, CPSF2,
TLE6, KCNA3, SLC38A4, PDZD8, PSMD12, NACC2, STAU2, DNAJA1, MAN1B1, CRIPT, WARS1, ANKRD35, ATP5MF, MMP19, ODR4, TEDC2, RTL5, RAPGEF6, ANGPTL1, DET1, FBXW8, SERAC1, APCS, SPOPL, SUPT4H1,
FBXO27, FCF1, SYT3, KLHL34, SNAP25, VDAC3, TOR4A, DNTTIP2, MYO1D, DYNC1I1, SIRT2, C1QTNF3, CYTH2, OCIAD1, PSMD13, ATP9B, SLC38A2, ARFGEF2, TMCO1, RELA, FOLR2, DDX1, DYNC1LI2, OR10C1, EVA1B,
MPHOSPH8, COX6A1, LY96, MYH7, APEH, YWHAE, FMO5, BLTP3B, PPCS, NCDN, POLR2B, TRIM36, DOP1B, CLEC4D, CD72, CIAO1, NDRG3, RNF128, MAVS, SERINC5, RAMAC, DMBT1, SRXN1, PHB2, SERINC3,
DTNBP1, ADAM23, RCC2, TRARG1, EXOG, SCRN3, MSH3, COX7B, UBE2V2, UBE2N, EDEM1, BIVM, ANAPC2, ERICH6, NDUFA8, TAS2R4, GARS1, TSHZ2, MYRFL, KIF5B, PCYT1B, CRYAB, IHO1, ENTPD3, KLHDC7A,
DCLRE1C, PIK3R4, NDUFA9, AVL9, PSMD5, LETM1, ESD, CLPX, ZNF341, PSMG1, ETFRF1, FAM170B, SNRPD3, ONECUT2, KCNA2, LRRIQ4, ESYT1, BCL2L1, RAB5IF, NOC2L, HPN, THUMPD2, COPB2, CDR2L, ZNF397,
NDE1, SPATC1L, SELENOI, NINL, MCF2, SYDE2, TMF1, BLTP2, RHOV, M6PR, C2CD2, ZC3H6, SAMD15, UBE2J1, HARS1, TUBGCP6, MYOM3, PRPF4, WEE1, CAPNS1, MAD1L1, PPA1, PSMF1, MFN2, ATL3,
TNFRSF21, TBATA, PSMC1, PGAP6, RNF6, NFS1, BTD, ARHGDIG, PBX1, CEP57, ALOX5, UGT8, PAQR5, EMB, ZNF665, FOXI1, MRPL45, MICOS10, MSH6, GNPNAT1, BCAP31, AARD, CNR2, SLC25A11, FEZ1,
MEPE, PCYT1A, CMPK2, CNOT1, EFCAB14, DENND3, TIMD4, ATP6V0A1, GPR141, GHDC, SRPRB, SLC38A12, WDR7, JKAMP, PPP1R3F, HS1BP3, NDUFB5, TYMP, SCARB1, TAS2R7, MROH1, CADM4, MINDY1, FGF20, FAM124B,
TMEM41B, TRAF3, YPEL5, MYRF, EPPIN, PLXNA3, EIF3J, ACBD5, ABCC5, ELP3, PARD6A, NHS, ERAL1, LAPTM4B, COPRS, CCR6, FGFR2, GNG11, SPATA33, CCT3, NDUFB6, WASHC5, ASAH2, COX4I2, MOV10L1,
NAP1L2, ZDHHC5, TMPRSS11F, STEAP2, MOB2, MVB12A, PREPL, HYAL2, RIC3, DMP1, NAA50, ARL2, PPIL4, REEP5, ZNF398, DCAF4, CCDC61, NDUFA5, GHR, ARL14, KIFC3, CTBP1, KLHL25, GYS1, FIGNL1,
NCKIPSD, PDE6D, KCTD9, HCN2, PKLR, AKAP8, DSE, UBA3, TPCN2, SACM1L, H1-8, RNF115, MIA3, DDX49, PDE7A, SDCBP, PPP6R3, MTREX, CBFA2T2, ARHGAP28, YPEL4, SERPINB8, DHRS13, BDKRB2, ATP5IF1,
TIGAR, SIGLEC9, TMEM165, DEXI, MED8, NR1D2, ZBTB41, SNX3, TMEM185A, PDLIM2, TTBK2, DUS2, UTP14A, EMC8, C1orf216, NAPSA, PCMTD1, PSAT1, MAP2K3, DENND5A, EIF1AY, FKBP7, RIMKLA, PSMB7, DCAF8,
HAX1, DGKE, SIK3, LAX1, DNAJB7, LYPD6B, NT5C3A, PTPN18, GREB1L, NDUFAF2, BLMH, PTDSS1, PNPO, COQ9, RHAG, ALX1, ZC2HC1C, TSPAN32, MCM9, NACC1, DMAC2, HSPB1, ATP5F1A, SLC4A8, TMEM80,
LINGO4, OPTN, TRIM42, NOX1, SNX19, MUL1, STX17, ACAD11, ACP1, PNRC1, IQCH, ACTB, TNK2, TTC9, PPP2R2B, ARMCX5, TFPI, GSR, PEX14, IGHMBP2, SLC6A9, LAMP1, ERGIC1, UCP3, YIF1A,
THEM6, TIMM22, CDKN2B, FAM209B, GTPBP3, MAPK11, GOT1, REM1, VWA8, TAFA5, CCNDBP1, SNRNP35, CEBPG, NUDT22, ZMYND8, MYDGF, SEZ6L2, ESS2, LRP2BP, NEURL4, PHOSPHO2, OASL, NKPD1, TADA2B, EIF5A2,
MSGN1, PRPF18, CHMP2B, PNPT1, ZDHHC12, CLPTM1L, MDH1, RNF13, GTPBP4, TMCC2, FARSB, RAF1, ATP5MK, PCSK7, RCL1, WDR36, MRPL4, GREM2, SGPP1, DENND6A, TMEM260, TAF1B, CLIC5, CERT1, TXNRD3,
NOC3L, KRT40, FADS3, GABRR1, MTCH1, KRT26, KYAT3, GTF3C5, RAD52, ENTPD2, FNTB, GPR137, SPN, POLDIP2, PAX2, TBC1D2B, EEF1AKMT1, TMEM192, CLDN11, OPA1, DHX35, PALB2, SLC10A5, TEX10, C8orf58,
MOK, AMD1, TTC28, PLCL1, PLBD2, SLCO3A1, DDX47, GMPS, ATP5PB, LIME1, MYL12B, MUSK, RHOQ, ZNF454, KCNC3, DFFA, XPO4, CRTAC1, GET4, LDLR, SSR1, GLYAT, TRAPPC2, FRS3, CEPT1,
S100B, SLCO6A1, CLK2, TIMM23, STARD10, FOXO4, CORIN, NDUFA1, PTGDS, RB1CC1, CEP164, CD83, ATG5, MDGA1, CABYR, APOO, SNX6, MAP6, MAPK13, CNNM1, MRPL19, DIP2C, HEBP2, PRDM14, COPS3,
PRKAA1, OVCA2, CUL5, ZFP2, UNC80, PAX4, MAP2K6, ACSL5, SOAT2, GYG1, LEPROT, SORD, NPC1, ZMAT3, PFKFB2, MSANTD4, SORL1, AXIN1, SLC45A2, SGPL1, SNCG, CAPZB, MRGPRX2, USP5, ZNF106,
TAAR5, DNAH2, KARS1, NDUFA6, METAP1, LRMDA, SLC35B4, EDIL3, PRORP, CLASP1, TMEM169, ASB2, LSMEM1, STARD4, GLUL, ACP6, NAA30, PGCKA1, SEMA3A, RPUSD4, ZSWIM7, MECR, TLE5, SPRR1A, KRT222,
MAPK12, PANX2, MARCHF2, RUNX1, SELE, MOBP, TMEM50B, CSGALNACT2, TEX36, CDHR3, MLLT11, MIMS1, XCL1, DENND4C, HS6ST2, PSMB2, GNRHR, ETV3, TIGD4, ITGA11, HMCES, HOXD8, POP5, TSC22D3, PGGHG,
GZMK, BMPR2, COQ6, LYPLA1, CYP27A1, SLC25A17, SDR39U1, COX5A, FAU, SLBP, CTRL, NUDCD1, CD320, CEP162, CROT, POFUT2, SZT2, LRRC8A, YWHAG, GAB1, SPSB1, PDK3, MT-ND3, GPCPD1, VPS37B,
ZFYVE9, ANLN, ANKH, TRAF5, DMXL2, CABLES2, MED19, NDUFS8, AKT1, SNAP29, PITRM1, CLGN, DNPEP, G2E3, MAG, TRDMT1, CXCL3, RRM1, ZNF691, CARMIL2, CDK5, PIK3AP1, PKD2L1, CCDC25, LRRC47,
HAPLN1, FAM120B, HNF1A, DISP2, NOBOX, NDUFAF1, UBA1, ZNF667, ELF4, TMEM9, CCDC126, WASHC1, PPP1R13B, EPS15, SAE1, MEA1, CYP17A1, CCDC32, STARD3NL, GADD45A, ADCY3, PPP2R3C, MIB1, TAF7L, FA2H,
PKD1L2, KLHL32, LNPK, EFCAB5, YWHAH, YTHDF1, CEP43, SNN, TRIM8, PLEKHS1, AK8, ASPA, PSMD11, ABRAXAS2, BABAM1, RBBP5, PM20D2, TMEM132C, NDUFB4, VAMP1, CHCHD4, TBXAS1, MAGED2, PSMB3, TMEM250,
SLC23A3, TSPYL5, MARCHF10, ZNF276, TTC36, RAB11FIP5, ARMC10, PDE6B, MPP1, VEPH1, BNIP3, FBXO31, ALDOC, STBD1, NT5C, CA2, F11, STC1, DRAP1, GABRA6, PPP2R5E, RPP30, ERH, DEGS1, COPS5,
ZC3H12C, FHIP2A, CASP8AP2, TRIP11, CKAP2L, DSC2, ANKRD34B, TTC34, DTL, SLA, ERI1

Low expression (651):
THBS1, MS4A2, RGMB, LRRC32, SSC5D, SLC3A1, SIRPB1, CTXN1, GPR26, FCMR, TPD52L3, FRMPD2, MED25, IGFBP5, FMOD, MPIG6B, PROS1, FGD6, SVBP, CPPED1, HEG1, TMEM37, COL1A1, SEC22A, PCDHGC3,
BAZ1B, OCEL1, CPT1B, HIPK1, KRT80, SLC30A1, CIC, ARHGAP45, GATB, NHERF1, USP30, TBC1D10A, SLC28A1, KY, OR4B1, PLEKHF1, PTPN13, GAS7, GRM8, ARAF, SOBP, ZNF777, CAMK2A, ICAM4, NNAT,
NR1I2, UCP2, FAM131A, ITK, OSGEP, TOM1, ERRFI1, CACNG3, UBTD1, NGEF, MRC1, MOXD1, BKGD, CBX4, LYRM2, ABTB2, NCKAP5, KLHL28, AGPAT1, TRAM1, CCDC73, EGR1, CLDN18, APOH, ICAM2,
HEY2, MALSU1, ERLIN2, MAZ, PREX1, FGFR4, TMIE, CELF3, B2M, MINAR2, LSM1, LRRC2, SCN5A, ENPP1, MB21D2, POGK, ACSS1, LSM6, PNISR, CDC40, BORCS7, AGXT, RFX4, THEM5, POLR3H,
ARNT, WDR83, CCDC159, LILRA5, AUP1, TRRAP, SPMIP8, FBXO43, OBP2B, LIAT1, RNF2, KALRN, WDR38, DPPA5, PARP10, SHISA5, GRIN2B, PALLD, ANPEP, MIB2, POFUT3, GLOD4, TMC8, HEBP1, KCNK5,
C9orf152, METTL2A, SORCS2, OSBPL10, GPC3, GPR33, TEX13A, CYB561, GPR88, TCF4, GNAI2, JPH4, GATD1, TTC8, TMEM132D, SULT2B1, NXPH3, ADAM12, ETV4, VOPP1, PCDH20, MATN4, GPR39, POLR1D, KCNIP3,
NADK2, ATF7IP, CFAP410, ELAPOR1, CNBP, SUZ12, XRCC1, UNC5C, UNC13B, RSPH4A, TROAP, KCNJ9, AHR, SIX2, CDH26, MEF2D, MINDY4, UACA, TIA1, CFAP95, TPM3, AGFG1, PCM1, KCNN3, SCAMP4,
FOSB, LRG1, TEP1, OLR1, RBM8A, CHD1, SPATA2L, ZMYND11, LCN12, MAK16, PDIA5, POLE2, SH3D19, GATA2, LOC728637, USP27X, KCTD13, SIGLEC10, C11orf68, SPMIP10, CREB3L4, EMSY, RSPH14, RAPGEFL1, MTG2,
SLC30A2, C7, PRM3, DCLRE1B, MMD, CFAP90, LACTB2, TMEM88, NTN1, IFI35, CELF2, C12orf71, KLF11, FAM20A, FAM32A, CCDC110, RBPMS, ARHGAP33, PIGA, THBD, DLGAP5, HTRA3, GMPR2, ZER1, SMTNL1,
RAI2, NARF, U2AF2, TRIM47, FGFBP1, EMILIN1, SLC39A4, ST8SIA2, MTCL1, HMGCR, ZDHHC6, LGALSL, FAM161B, C1QA, PTPRZ1, SYNPR, ISL2, NAA20, TP53I11, FBXO4, HHEX, FXN, LUC7L3, MAN2A2, CHN2,
LRRC66, GALK1, PLAT, TUB, GDF6, FLII, ESPNL, TNFRSF1A, CHP2, INTS13, PARP8, TERT, MAN2C1, FHIP1B, DDX17, TAS2R14, MPP2, RUFY1, CTPS2, GPR3, APOF, NETO2, CTDSPL2, SPATA4, DNAJB5,
CAMK2B, RPE, HSD17B1, IQGAP3, PLXNC1, MLIP, ITM2C, DDO, WIPI1, CNKSR1, RIMS2, RIMS3, COL4A1, ZNF445, MRI1, EDARADD, FZD1, PDLIM5, TATDN2, RORB, HRH3, ARHGEF26, SACK1A, SLC2A8, CCSAP,
LIPN, SMIM24, SYS1, ATP7A, MTX1, F3, AGER, TRAFD1, ARPP21, EFHB, LDHA, KCTD2, AEBP2, WDR45B, NREP, MARK3, E2F7, ANGEL1, RSPH6A, SELENOO, C1QC, TEKT5, PLXND1, CASZ1, SND1,
CHRNG, NUP107, SMAD6, DPYD, PDLIM4, RABIF, CDC42SE2, PELP1, SIRPA, NME6, OR1L8, WBP11, PDXP, RNF141, PASK, RGL2, PHF1, SLC25A23, SOX14, RBM12, SMARCAD1, MFAP2, PLA2G1B, CDX1, MNAT1,
USP2, BHLHE40, CD200R1L, EXD2, ANKLE2, PRRC1, ESCO2, NCEH1, CSN3, IDO2, PCDHGA12, SIGLEC1, C2orf80, LRRC56, LRRC42, TAOK1, OR10P1, H2AZ2, MAD2L1, EXOC3L2, DGKH, CD70, PROM2, PDZD11, CBFB,
NEUROD2, DGKK, PRKCG, TSPAN13, ZGPAT, MEI4, TBC1D22B, BCLAF1, EYA1, CYRIA, SPON1, PPP1R26, IL31RA, CCNK, WNT10A, XPO1, CABP5, NCALD, BLOC1S3, MLPH, IL18, NCAN, WHR1, WDR82, DNAJC17,
CHDH, KIF24, SETD3, OXCT1, PLA2G2F, MAD2L1BP, PIK3R6, FANCD2, CERS6, SEMA3F, RLBP1, AIDA, PODNL1, ZNF335, P2RX7, TMEM91, CALB1, HP1BP3, HECTD4, SDR16C5, HOXA10, LECT2, PP2D1, MALT1, CASP3,
ORC1, ELK4, C9orf78, MMP25, TES, IL2RA, TACC3, IFNA4, C5orf47, PGPEP1, HPSE, TIMP4, GRIK2, PLCG1, AUTS2, ACE2, SEZ6L, PPP1R17, SLC7A11, SYNE1, MCMDC2, POMGNT1, GDPD2, PIM1, FNDC7,
KCNS2, MOCS3, FAM89A, NPHP1, ZMIZ1, HTRA4, HMGN1, HOXC10, PI16, GFRA2, DCHS1, VEGFA, NAT14, VWA5B1, PLCH1, ALKBH4, NR2F1, PCED1A, DNASE2B, ZMYND10, TREM2, CDKN1B, NOP16, ZFYVE26, LCN2,
ZFAND3, RSL24D1, ARHGDIB, RNF135, MAF1, RGS13, NPEPPS, ZC3H12A, TOB1, PABPN1, CDK7, GARIN5B, PFKP, SUGP2, CITED2, CNTN5, PCSK2, TMEM86A, C19orf25, EGFL7, ACOT2, SDHAF2, RAD21, MSC, DIDO1,
GAPT, ZNF436, FBXL8, TMEM222, KCNK18, HNRNPDL, THRAP3, NRROS, SMC2, EPC2, GATA3, GNAQ, BFSP2, TPRKB, ERP27, ZCCHC7, C16orf46, GPR146, TWSG1, MPRIP, DIMT1, PCDHGA9, EID2B, CADM1, MAPK1,
ATAD5, METTL25B, MFAP5, CHMP4C, ETV2, TEK, MIS12, RGR, FBH1, DPF1, H2AC4, CELSR3, RAC1, CNNM4, ZNF281, MMP12, AGBL5, MATR3, RTBDN, RBM34, SEC14L2, ELL, LUC7L, BMP15, BHLHA9,
EPN2, TAGAP, HUWE1, COX7A1, SNRNP70, LRRC58, KCTD11, CDK5R2, LALBA, SYT1, CFAP107, QRFPR, TMEM119, YIPF5, PRKCH, TNNT1, DNAAF3, LITAF, SUMO2, CILK1, CARD6, IGFBP4, MAGED1, ID4, SUN5,
COL23A1, SYNGAP1, CHD3, ZC4H2, EGR3, B3GNT4, S100A8, RGS9, GORASP1, PEX6, AMMECR1L, GGA1, MBOAT2, SIX6, NKAIN1, CFAP276, SPMIP5, TSPO2, SAXO6, ALOX12B, ADIPOR1, PHC3, CHRND, EEPD1, KIAA0825,
SRSF9, RPSA, PLCH2, CHL1, LAMC3, LIPM, BTBD8, ASRGL1, ATP4B, IFRD1, DOCK2, PNLIP, H2AJ, STK11, TARDBP, HARBI1, MCCC2, METTL1, FTSJ1, FBXL20, RBP1, ENAM, TIMP3, ZNF14, POLR1G,
TMEM64, IL5RA, POLA2, GUCY2C, MICOS13, NHLH2, C1orf56, PPP1R3C, HDGFL3, LRFN4, CLBA1, LONRF3, ORAI3, PER2, EPS8L1, SNAI1, PDE5A, PCSK5, NEU3, CTSA, CTDNEP1, DLGAP1, SERINC4, HPCA, C8G,
TET3
